Organism: Homo sapiens
Source: DIANA-TarBase v9

Targets supported by HITS-CLIP (120):
- DSTYK (dual serine/threonine and tyrosine protein kinase)
- GPBP1 (GC-rich promoter binding protein 1)
- EFNA5 (ephrin A5)
- ZNF277 (zinc finger protein 277)
- RPAP1 (RNA polymerase II associated protein 1)
- ANK2 (ankyrin 2)
- RASGRF1 (Ras protein specific guanine nucleotide releasing factor 1)
- LIX1L (limb and CNS expressed 1 like)
- IL17RD (interleukin 17 receptor D)
- CSRNP3 (cysteine and serine rich nuclear protein 3)
- EIF3I (eukaryotic translation initiation factor 3 subunit I)
- ZNF449 (zinc finger protein 449)
- DENND3 (DENN domain containing 3)
- CCNB1IP1 (cyclin B1 interacting protein 1)
- ARID1B (AT-rich interaction domain 1B)
- DCAF7 (DDB1 and CUL4 associated factor 7)
- ASXL2 (ASXL transcriptional regulator 2)
- PRC1 (protein regulator of cytokinesis 1)
- CTCF (CCCTC-binding factor)
- ARFGEF1 (ARF guanine nucleotide exchange factor 1)
- ATP2B4 (ATPase plasma membrane Ca2+ transporting 4)
- DMXL1 (Dmx like 1)
- AGPAT1 (1-acylglycerol-3-phosphate O-acyltransferase 1)
- SCAF4 (SR-related CTD associated factor 4)
- ENSG00000284946
- SLC25A16 (solute carrier family 25 member 16)
- OGA (O-GlcNAcase)
- DFFA (DNA fragmentation factor subunit alpha)
- PLLP (plasmolipin)
- EIF3L (eukaryotic translation initiation factor 3 subunit L)
- CPSF2 (cleavage and polyadenylation specific factor 2)
- CACNB1 (calcium voltage-gated channel auxiliary subunit beta 1)
- PSMD10 (proteasome 26S subunit, non-ATPase 10)
- CHRM1 (cholinergic receptor muscarinic 1)
- NPAT (nuclear protein, coactivator of histone transcription)
- LAP3 (leucine aminopeptidase 3)
- LARP4B (La ribonucleoprotein 4B)
- HECW1 (HECT, C2 and WW domain containing E3 ubiquitin protein ligase 1)
- NEK9 (NIMA related kinase 9)
- ZKSCAN1 (zinc finger with KRAB and SCAN domains 1)
- KCNA1 (potassium voltage-gated channel subfamily A member 1)
- LRRC8B (leucine rich repeat containing 8 VRAC subunit B)
- RNF144A (ring finger protein 144A)
- FBXO16 (F-box protein 16)
- COPS6 (COP9 signalosome subunit 6)
- PAFAH1B3 (platelet activating factor acetylhydrolase 1b catalytic subunit 3)
- KCNMA1 (potassium calcium-activated channel subfamily M alpha 1)
- GLOD4 (glyoxalase domain containing 4)
- PIP4K2B (phosphatidylinositol-5-phosphate 4-kinase type 2 beta)
- CUEDC1 (CUE domain containing 1)
- LRRTM3 (leucine rich repeat transmembrane neuronal 3)
- GOLGA4 (golgin A4)
- ARID4B (AT-rich interaction domain 4B)
- TSPYL2 (TSPY like 2)
- NUTF2 (nuclear transport factor 2)
- SYP (synaptophysin)
- SMCHD1 (structural maintenance of chromosomes flexible hinge domain containing 1)
- GSTP1 (glutathione S-transferase pi 1)
- MON2 (MON2 regulator of endosome-to-Golgi trafficking)
- PLEKHM2 (pleckstrin homology and RUN domain containing M2)
- TOGARAM1 (TOG array regulator of axonemal microtubules 1)
- APPL1 (adaptor protein, phosphotyrosine interacting with PH domain and leucine zipper 1)
- AARS1 (alanyl-tRNA synthetase 1)
- NDUFAF4 (NADH:ubiquinone oxidoreductase complex assembly factor 4)
- JPH4 (junctophilin 4)
- RANGAP1 (Ran GTPase activating protein 1)
- MCTP1 (multiple C2 and transmembrane domain containing 1)
- STC1 (stanniocalcin 1)
- GPR37 (G protein-coupled receptor 37)
- GABRB1 (gamma-aminobutyric acid type A receptor subunit beta1)
- ALG9 (ALG9 alpha-1,2-mannosyltransferase)
- DHX8 (DEAH-box helicase 8)
- MTUS2 (microtubule associated scaffold protein 2)
- GSTM2 (glutathione S-transferase mu 2)
- NAV2 (neuron navigator 2)
- SYNE1 (spectrin repeat containing nuclear envelope protein 1)
- SPAG9 (sperm associated antigen 9)
- WARS1 (tryptophanyl-tRNA synthetase 1)
- ENSG00000258529
- THAP4 (THAP domain containing 4)
- PPFIBP1 (PPFIB scaffold protein 1)
- PSMA7 (proteasome 20S subunit alpha 7)
- BLTP2 (bridge-like lipid transfer protein family member 2)
- GRB2 (growth factor receptor bound protein 2)
- KLHL1 (kelch like family member 1)
- SV2C (synaptic vesicle glycoprotein 2C)
- GLG1 (golgi glycoprotein 1)
- RTF2 (replication termination factor 2)
- ATXN1L (ataxin 1 like)
- KLHL23 (kelch like family member 23)
- MAGED2 (MAGE family member D2)
- CDC27 (cell division cycle 27)
- PDZD8 (PDZ domain containing 8)
- ARID2 (AT-rich interaction domain 2)
- TUBA1B (tubulin alpha 1b)
- DCTN1 (dynactin subunit 1)
- SEC24C (SEC24 homolog C, COPII component)
- MADD (MAP kinase activating death domain)
- CHD5 (chromodomain helicase DNA binding protein 5)
- POGK (pogo transposable element derived with KRAB domain)
- SMAP1 (small ArfGAP 1)
- GPRASP1 (G protein-coupled receptor associated sorting protein 1)
- ENSG00000288894
- MAP4K4 (mitogen-activated protein kinase kinase kinase kinase 4)
- RNF4 (ring finger protein 4)
- SBF2 (SET binding factor 2)
- MAST4 (microtubule associated serine/threonine kinase family member 4)
- SCFD2 (sec1 family domain containing 2)
- CHD9 (chromodomain helicase DNA binding protein 9)
- PKIA (cAMP-dependent protein kinase inhibitor alpha)
- BAK1 (BCL2 antagonist/killer 1)
- NKTR (natural killer cell triggering receptor)
- CRIPT (CXXC repeat containing interactor of PDZ3 domain)
- PRR14L (proline rich 14 like)
- SYNPR (synaptoporin)
- HPX (hemopexin)
- WDR48 (WD repeat domain 48)
- GUCY1A2 (guanylate cyclase 1 soluble subunit alpha 2)
- ARHGAP21 (Rho GTPase activating protein 21)
- BSN (bassoon presynaptic cytomatrix protein)

microRNA: hsa-miR-504-3p
